Organism: Gallus gallus
Source: miRDB v6.0
Method: targets predicted by MirTarget, scored from 50 to 100; a score above 80 is most likely real

Predicted targets, score 80 to 90 (9):
DMAP1, HOXD3, KMT5A, LRRC41, MED1, MED13, RASL12, SLCO2B1, TSC22D2

Predicted targets, score 90 to 100 (1):
- TBC1D10A (TBC1 domain family member 10A)

Transcript models since retired from RefSeq, score 80 or more (5):
- XM_004936764
- XM_015275618
- XM_015289586
- XM_015289589
- XM_015289592

microRNA: gga-miR-6557-5p
